microRNA: rco-miR403a
Species: Mus musculus
Database: DIANA-TarBase v9

Targets supported by HITS-CLIP (1):
- Cpne3 (copine III)
